Set: positive regulation of myoblast differentiation (GO:0045663)
Species: Drosophila melanogaster
Database: FlyEnrichr library GO Biological Process GeneRIF Predicted zscore
Set type: genes predicted for the term from their co-expression with genes already linked to it

Genes (103):
18w, Ama, Antp, aph-1, borr, bou, Brd, Cdc6, ci, comm, CtBP, CycC, D, dan, danr, Dcp-1, Delta, Dlish, Doc1, Doc2, Doc3, dpp, Dref, drl, E(spl)m7-HLH,
ed, en, eve, exd, fj, fkh, FRG1, gammaTub23C, Grip75, grn, gsb, HDAC1, Hel25E, hh, HnRNP-K, HP1c, hth, Inx2, Inx3, Ir68a, Kdm4A, Keap1, kni, Kr, kuk,
Lac, lolal, lov, lwr, M1BP, mago, mav, MED24, MRG15, mTTF, mtTFB2, net, NetA, neur, nkd, nmo, noc, Nrt, nub, odd, ogre, Panx, PQBP1, prd, Ref1,
rib, robo2, Rtnl1, sala, salm, sca, Septin5, shg, slx1, smo, sna, Snr1, sog, spo, Su(H), Su(var)3-9, TBPH, tgo, tin, tld, Toll-6, trn, tup, twi, Utx,
wg, wls, wntD
